ZNF585B (zinc finger protein 585B)
Homo sapiens, ChEA3 tissue library, liver

Content: genes co-expressed with the factor in samples of this tissue

Co-expressed genes (300):
ZNF616 RP11-512F24.1 ATP5MGL RP11-157L3.11 RP11-346I3.2 BSND RP11-810D13.1 ZKSCAN8P2 RP11-707O23.5 RPLP1P11 RP11-68I18.2 NLRP9 RP11-618M23.1 RP11-440D17.2 RP1-267D11.1 RP11-3B7.7 GOT2P5 MSS51 PHB1P5 FABP7P1 RP11-96F8.1 TAS2R4 H2AZP5 RP11-97O12.3 RP11-442P12.2
LUZP6 AIMP1P1 RP5-892G5.2 KRT126P RP11-384C12.1 GPR82 MROH7 RPF2P1 ANKRD36B DHRS4L1 PRLHR RP1-152L7.8 USP8 FAAP24 RP11-72M10.4 RPS26P45 DNAJC8P1 AC006539.6 FTH1P27 ARX ZNF791 COL28A1 C8orf34 RP11-882I15.1 POM121L9P
C2CD3 SAP18P3 RP11-241K18.2 RP11-325E5.4 ZNF382 RP11-57C19.6 BBIP1 CRX DHFR2 RPL21P4 RP11-927P21.8 TRIM48 MAB21L3 TMA16P2 ZNF585A CIBAR2 AC006335.11 RP11-31H5.1 RPL23AP66 HNRNPCP8 RP11-391L3.5 MRPL57P3 GLYCAM1 ZNF713 DDX53
LRRC37A5P RP11-89K10.2 TCHHL1 NBPF20 OR2S2 KCNJ6 RP11-223J15.2 PNISR RP11-80N2.2 RP11-386G11.11 RP11-253I19.4 FAM234B RP11-274B21.1 AC063976.2 SUDS3P1 RP11-802O23.4 HNRNPA1P5 RP11-1016B18.1 RRAGB RBBP6 FAM228B AC007312.3 ZNF91 OR5M14P USP32P2
TTC34 ZSCAN30 HDX ZNF264 SHPRH RSBN1L UBN2 RP11-814E24.1 MGAT4EP RP13-225O21.5 AC006445.7 RPL21P54 CTC-422A18.1 CTCFL RP11-433P17.1 RP11-1281K21.3 TMPRSS11CP LRRC37A2 ZNF3 GTF2H2C ZNF667 CCDC90B RP11-98D18.7 RSPH3 AC007040.11
PHC3 ZNF829 KAT6B MPHOSPH8 CCDC85A RP11-1264N5.1 RP11-459D20.1 RP1-290I10.2 CTD-2110K23.1 CPLX4 INTU ANKRD20A1 ZNF682 LINC00680 OR7E158P RP11-102M11.1 NDUFA3P4 RP11-184I16.3 ZNF708 RP11-732A19.1 METTL18 MAP3K12 POTEC SLC35G5 ZNF736
CCDC144A ZNF571 EIF2S2P2 THUMPD1 RP11-109L13.1 RP4-728D4.3 RP11-122G18.9 RP11-142L1.3 RP11-430K21.2 KMT2E RPS15AP16 ZNF493 LYARP1 ZNF605 ZNF470 ZNF233 ZC3H6 CRYBB2P1 ZNF562 ZFP14 TTC7B RP5-1107A17.2 CYP4F36P BNIP3P40 ADAM32
RP3-405J10.2 RBMX2P3 ZNF519 L3MBTL3 SETP11 HLA-V FSIP2 AC017035.2 MLLT10 KPNA5 HELB ZNF808 ZNF793 SPDYE15 RP11-757G14.3 NBPF19 INO80C KCNK6 NOPCHAP1 RP11-429P3.2 ASTN2 BEX5 BAZ2B AL353662.1 KMT2A
RP11-619A10.1 ARL17B TTF1 NPIPA5 GPHRA MTRFR CCDC122 CATSPER2 HTN1 ABI2 ZNF439 ZNF506 RP5-828K20.1 LRRC37A3 CICP27 LRTOMT RP11-126O22.10 ATXN3 RP11-311H10.7 NBPF2P AGO3 RP11-814E24.3 AMER1 ZC3H11D ZIK1
FRK CHD9 ZNF445 OLA1P3 KMT2C CCDC81 BPTF RP11-617J18.1 ZNF350 RP13-608F4.5 TET2 ZNF37A ZNF813 NPAP1 RP11-536C10.3 CTD-2349B8.1 RPL7L1P1 TMEM210 ZNF528 INO80D AL023806.1 PSMC1P9 MAST4 ZNF660 CRACR2A
LPP CA5BP1 MBD5 ZNF568 ZNF606 NCOR1 ANKRD36 IFT54 EFHC1 LIN28AP2 WDR93 CCDC144BP RP5-1063M23.3 ZNF84 AC004019.10 MIPOL1 KIAA1143 ZC3H13 MTND5P9 VPS13B ZNF417 MARF1 EPC1 ZNF654 GUSBP3
USP49 TMEM182 ODF2L PCNPP5 ARID2 ZNF471 ZNF8 LINC02898 OR9A1P CTD-2554C21.2 BCAS3 CTD-2568A17.1 NFAT5 SPEF2 RGPD1 GLB1L3 ZNF621 RP11-47I22.4 GK5 RTTN BRD10 CCDC174 XKR4 ISCA1P1 LDHAL6CP
